RCC-MF
Homo sapiens, Harmonizome dataset COSMIC Cell Line Gene Mutation Profiles

cell line derived from kidney (Catalogue of Somatic Mutations In Cancer)

Set type: cell line
Association: gene-cell line associations by mutation of gene in cell line
Measurement: gene mutation by data aggregation

Genes (268):
MED26, TCEAL4, TSSK4, PRSS1, ZNF362, MYO1F, MUC4, LILRB2, USP25, SYNJ1, RCC1, ERICH1, RIN3, MMRN2, SMOC2, HIVEP2, ZDHHC7, SOS1, CATSPERG, SLC30A10, POLQ, PTH2R, SH2D7, SLC22A2, DPYSL3,
TAF10, CHIT1, JMJD8, MUC2, PSME4, EMD, HPCAL1, TAF15, INPP5J, TACC2, ACCSL, RHOBTB2, ADAMTS9, KDR, KRTAP13-4, BARX1, CATSPERT, TMEM59, MAZ, FMNL3, KIF3A, LANCL2, ABRACL, EVI2B, AKAP6,
RTL4, ST8SIA2, SH2D6, FSD2, TADA1, ZNF263, OR2L3, BCS1L, ZC3H4, PTPN12, GLYAT, NOP56, BEGAIN, NSMCE1, VSTM1, BRD8, C2, CPPED1, ZNF366, TLN2, ITPKC, P2RY4, BRIP1, BCAN, ACACB,
SNX2, BAIAP2L2, TEX35, GPR137, FN1, SLIT2, SMYD4, ASTN1, TRAM2, NRCAM, MGAT5B, ZFPM2, RRBP1, WDR11, PCMTD2, CCN3, WDR59, CACNA1D, TDRD12, FBLN2, DIDO1, UPB1, CARD9, TTN, ASB15,
PDE8A, DHX29, ARHGEF5, PLEC, GIGYF1, VHL, EYS, MAP2, PCLO, SEMA7A, BICD2, ZNF215, UBR5, SPHK2, HLA-C, LYSMD4, EZR, GHDC, SDK2, FKBP5, DNAH14, USP53, MMS22L, ATN1, BNC2,
BCL11A, P3H4, TLE3, SPEN, COL27A1, SELENOV, LYRM1, WWC1, ID1, NIN, ALS2, PKP2, SMC4, CARMIL1, NSD1, CD101, ZNF462, STX6, MCRS1, FASTKD5, PCDHB18P, KIAA1671, OR14I1, FAM167B, DNAH1,
FCRL1, DOCK7, MKI67, CAMKMT, HYDIN, OR5K3, ABCC10, KDM8, RETSAT, CC2D2A, ATXN7L3, CPS1, LDLR, ZNF582, CEP290, SAXO1, PYCR2, RCN1, KBTBD6, ZNF544, DAW1, PAQR5, TM9SF4, PDE7A, GAS2L3,
GGT2P, PTPN13, VTN, CXCL8, TP53BP2, TUBGCP6, E4F1, ANKRD36C, POMGNT1, WDR62, TBXAS1, MAGEB16, NEK4, DHRS2, TGM4, GALNT2, SLC37A2, KIF17, SLC27A3, HLA-A, ZNF287, MAP4, EXTL3, NPSR1, OR5P3,
RASGRP4, LIN28B, TSC1, CYFIP2, VPS53, RYR2, ALG1, TMEM161A, PLCE1, LUC7L, LOXHD1, NIP7, CDKN1A, OFD1, MRPS7, ANKRD30B, KIF18B, CRTC1, ZNF736, PFKP, HFM1, CYP26B1, GPR61, PDLIM2, PPP1R3B,
SCUBE3, SETD2, TRIM25, BMP5, SESTD1, AMDHD2, GOLM2, SEMA6A, ST3GAL3, DISP1, THAP9, MACF1, REM1, COL6A3, PBRM1, SEC61A1, FLYWCH1, UNC5A, ZFHX4, B4GALNT2, SLC25A53, TRPA1, KMT2C, TIAM2, CFAP65,
SCAND3, TLN1, FAM167A, ABCA12, OR10J5, H1-3, HGFAC, ZNF669, EIF2B1, RFLNA, SACS, PHKB, TSPAN33, THAP3, TRIM64C, VWA3B, SCPEP1, MXRA5
